Phenotype: Epileptic encephalopathy
Organism: Homo sapiens
Source: Human Phenotype Ontology gene annotations
A condition in which epileptiform abnormalities are believed to contribute to the progressive disturbance in cerebral function. Epileptic encephalaopathy is characterized by (1) electrographic EEG paroxysmal activity that is often aggressive, (2) seizures that are usually multiform and intractable, (3) cognitive, behavioral and neurological deficits that may be relentless, and (4) sometimes early death.
Identifier: HP:0200134
Synonyms: Convulsive encephalopathy
Parent terms: is a Encephalopathy

Genes with this phenotype in their diseases (134):
- AARS1 (alanyl-tRNA synthetase 1): developmental and epileptic encephalopathy, 29 (OMIM:616339)
- ABAT (4-aminobutyrate aminotransferase): Gamma-aminobutyric acid transaminase deficiency (ORPHA:2066, obligate)
- ADAM22 (ADAM metallopeptidase domain 22): developmental and epileptic encephalopathy, 61 (OMIM:617933)
- AFF3 (ALF transcription elongation factor 3): KINSSHIP syndrome (OMIM:619297, 14/18)
- ALG9 (ALG9 alpha-1,2-mannosyltransferase): ALG9-congenital disorder of glycosylation (OMIM:608776, 1/4)
- AP2M1 (adaptor related protein complex 2 subunit mu 1): Epilepsy with myoclonic-atonic seizures (ORPHA:1942, very rare)
- AP3B2 (adaptor related protein complex 3 subunit beta 2): developmental and epileptic encephalopathy, 48 (OMIM:617276)
- ARHGEF9 (Cdc42 guanine nucleotide exchange factor 9): Hyperekplexia-epilepsy syndrome (ORPHA:163985, frequent); developmental and epileptic encephalopathy, 8 (OMIM:300607, 1/1)
- ARV1 (ARV1 fatty acid homeostasis modulator): developmental and epileptic encephalopathy, 38 (OMIM:617020, 3/3)
- ARX (aristaless related homeobox): developmental and epileptic encephalopathy, 1 (OMIM:308350, 2/2); Early infantile developmental and epileptic encephalopathy (ORPHA:1934, very frequent)
- ATP6V1A (ATPase H+ transporting V1 subunit A): developmental and epileptic encephalopathy 93 (OMIM:618012, 2/4)
- BOLA3 (bolA family member 3): Multiple mitochondrial dysfunctions syndrome type 2 (ORPHA:401874, frequent); multiple mitochondrial dysfunctions syndrome 2 (OMIM:614299, 1/1)
- CACNA1A (calcium voltage-gated channel subunit alpha1 A): developmental and epileptic encephalopathy, 42 (OMIM:617106, 5/5)
- CACNA1B (calcium voltage-gated channel subunit alpha1 B): neurodevelopmental disorder with seizures and nonepileptic hyperkinetic movements (OMIM:618497, 6/6)
- CACNA1E (calcium voltage-gated channel subunit alpha1 E): developmental and epileptic encephalopathy, 69 (OMIM:618285); Early infantile developmental and epileptic encephalopathy (ORPHA:1934, very frequent)
- CACNA2D2 (calcium voltage-gated channel auxiliary subunit alpha2delta 2): cerebellar atrophy with seizures and variable developmental delay (OMIM:618501)
- CAD (carbamoyl-phosphate synthetase 2, aspartate transcarbamylase, and dihydroorotase): developmental and epileptic encephalopathy, 50 (OMIM:616457, 5/5)
- CARS2 (cysteinyl-tRNA synthetase 2, mitochondrial): Combined oxidative phosphorylation defect type 27 (ORPHA:477774, frequent); combined oxidative phosphorylation defect type 27 (OMIM:616672, 1/1)
- CASK (calcium/calmodulin dependent serine protein kinase): X-linked intellectual disability, Najm type (ORPHA:163937, frequent); Early infantile developmental and epileptic encephalopathy (ORPHA:1934, very frequent)
- CDKL5 (cyclin dependent kinase like 5): developmental and epileptic encephalopathy, 2 (OMIM:300672); Early infantile developmental and epileptic encephalopathy (ORPHA:1934, very frequent)
- CELF2 (CUGBP Elav-like family member 2): developmental and epileptic encephalopathy 97 (OMIM:619561, 3/5)
- CHD2 (chromodomain helicase DNA binding protein 2): developmental and epileptic encephalopathy 94 (OMIM:615369); Epilepsy with myoclonic-atonic seizures (ORPHA:1942, very rare)
- CHKA (choline kinase alpha): neurodevelopmental disorder with microcephaly, movement abnormalities, and seizures (OMIM:620023, 6/6)
- CLCN4 (Cl-/H+ antiporter 4): intellectual disability, X-linked 49 (OMIM:300114, 1/1)
- COQ4 (coenzyme Q4): neonatal encephalomyopathy-cardiomyopathy-respiratory distress syndrome (OMIM:616276, 1/3)
- CPLX1 (complexin 1): developmental and epileptic encephalopathy, 63 (OMIM:617976, 3/3)
- CRLS1 (cardiolipin synthase 1): combined oxidative phosphorylation deficiency 57 (OMIM:620167, 1/4)
- CUX2 (cut like homeobox 2): developmental and epileptic encephalopathy, 67 (OMIM:618141)
- CYFIP2 (cytoplasmic FMR1 interacting protein 2): developmental and epileptic encephalopathy, 65 (OMIM:618008)
- DCX (doublecortin): Lissencephaly type 1 due to doublecortin gene mutation (ORPHA:2148, occasional)
- DENND5A (DENN domain containing 5A): developmental and epileptic encephalopathy, 49 (OMIM:617281, 3/3)
- DHDDS (dehydrodolichyl diphosphate synthase subunit): developmental delay and seizures with or without movement abnormalities (OMIM:617836, 7/7)
- DMXL2 (Dmx like 2): Early infantile developmental and epileptic encephalopathy (ORPHA:1934, very frequent)
- DNM1 (dynamin 1): developmental and epileptic encephalopathy, 31A (OMIM:616346, 5/5)
- DOCK7 (dedicator of cytokinesis 7): developmental and epileptic encephalopathy, 23 (OMIM:615859, 3/3)
- DPAGT1 (dolichyl-phosphate N-acetylglucosaminephosphotransferase 1): DPAGT1-CDG (ORPHA:86309, occasional)
- DPM2 (dolichyl-phosphate mannosyltransferase subunit 2, regulatory): Congenital muscular dystrophy with intellectual disability and severe epilepsy (ORPHA:329178, frequent)
- EEF1A2 (eukaryotic translation elongation factor 1 alpha 2): developmental and epileptic encephalopathy, 33 (OMIM:616409, 1/1)
- FCSK (fucose kinase): congenital disorder of glycosylation with defective fucosylation 2 (OMIM:618324, 1/2)
- FGF12 (fibroblast growth factor 12): developmental and epileptic encephalopathy, 47 (OMIM:617166, 2/2)
- FRRS1L (ferric chelate reductase 1 like): developmental and epileptic encephalopathy, 37 (OMIM:616981)
- GABBR2 (gamma-aminobutyric acid type B receptor subunit 2): developmental and epileptic encephalopathy, 59 (OMIM:617904, 2/2)
- GABRA1 (gamma-aminobutyric acid type A receptor subunit alpha1): developmental and epileptic encephalopathy, 19 (OMIM:615744)
- GABRB1 (gamma-aminobutyric acid type A receptor subunit beta1): developmental and epileptic encephalopathy, 45 (OMIM:617153, 1/1)
- GABRB2 (gamma-aminobutyric acid type A receptor subunit beta2): developmental and epileptic encephalopathy 92 (OMIM:617829, 11/11)
- GABRB3 (gamma-aminobutyric acid type A receptor subunit beta3): developmental and epileptic encephalopathy, 43 (OMIM:617113)
- GABRG2 (gamma-aminobutyric acid type A receptor subunit gamma2): developmental and epileptic encephalopathy, 74 (OMIM:618396, 8/8)
- GLS (glutaminase): developmental and epileptic encephalopathy, 71 (OMIM:618328, 4/4)
- GLUL (glutamate-ammonia ligase): developmental and epileptic encephalopathy 116 (OMIM:620806, 8/8)
- GNAO1 (G protein subunit alpha o1): neurodevelopmental disorder with involuntary movements (OMIM:617493, 2/4); developmental and epileptic encephalopathy, 17 (OMIM:615473, 4/4); Early infantile developmental and epileptic encephalopathy (ORPHA:1934, very frequent)
- GRIN1 (glutamate ionotropic receptor NMDA type subunit 1): neurodevelopmental disorder with or without hyperkinetic movements and seizures, autosomal recessive (OMIM:617820); developmental and epileptic encephalopathy 101 (OMIM:619814, 3/3); Early infantile developmental and epileptic encephalopathy (ORPHA:1934, very frequent)
- GRIN2A (glutamate ionotropic receptor NMDA type subunit 2A): Landau-Kleffner syndrome (ORPHA:98818, very rare)
- GRIN2B (glutamate ionotropic receptor NMDA type subunit 2B): developmental and epileptic encephalopathy, 27 (OMIM:616139)
- GRIN2D (glutamate ionotropic receptor NMDA type subunit 2D): developmental and epileptic encephalopathy, 46 (OMIM:617162, 2/2)
- GRM7 (glutamate metabotropic receptor 7): Early infantile developmental and epileptic encephalopathy (ORPHA:1934, very frequent)
- GUF1 (GTP binding elongation factor GUF1): developmental and epileptic encephalopathy, 40 (OMIM:617065)
- HCN1 (hyperpolarization activated cyclic nucleotide gated potassium channel 1): developmental and epileptic encephalopathy, 24 (OMIM:615871)
- HNRNPR (heterogeneous nuclear ribonucleoprotein R): neurodevelopmental disorder with dysmorphic facies and skeletal and brain abnormalities (OMIM:620073, 1/5)
- HNRNPU (heterogeneous nuclear ribonucleoprotein U): developmental and epileptic encephalopathy, 54 (OMIM:617391)
- KCNA1 (potassium voltage-gated channel subfamily A member 1): Early infantile developmental and epileptic encephalopathy (ORPHA:1934, very frequent)
- KCNA2 (potassium voltage-gated channel subfamily A member 2): developmental and epileptic encephalopathy, 32 (OMIM:616366, 1/1)
- KCNB1 (potassium voltage-gated channel subfamily B member 1): developmental and epileptic encephalopathy, 26 (OMIM:616056)
- KCNC2 (potassium voltage-gated channel subfamily C member 2): developmental and epileptic encephalopathy 103 (OMIM:619913, 1/1)
- KCNH5 (potassium voltage-gated channel subfamily H member 5): developmental and epileptic encephalopathy 112 (OMIM:620537, 14/17)
- KCNQ2 (potassium voltage-gated channel subfamily Q member 2): KCNQ2-related developmental and epileptic encephalopathy (ORPHA:439218, very frequent); developmental and epileptic encephalopathy, 7 (OMIM:613720, 1/1)
- KCNQ5 (potassium voltage-gated channel subfamily Q member 5): intellectual developmental disorder, autosomal dominant 46 (OMIM:617601, 1/4)
- KCNT1 (potassium sodium-activated channel subfamily T member 1): developmental and epileptic encephalopathy, 14 (OMIM:614959, 8/8)
- KCNT2 (potassium sodium-activated channel subfamily T member 2): developmental and epileptic encephalopathy, 57 (OMIM:617771, 1/1)
- KMT2E (lysine methyltransferase 2E (inactive)): O'Donnell-Luria-Rodan syndrome (OMIM:618512, very rare)
- LGI1 (leucine rich glioma inactivated 1): Early infantile developmental and epileptic encephalopathy (ORPHA:1934, very frequent)
- MAST3 (microtubule associated serine/threonine kinase 3): developmental and epileptic encephalopathy 108 (OMIM:620115, 11/11)
- MDH1 (malate dehydrogenase 1): developmental and epileptic encephalopathy, 88 (OMIM:618959)
- MDH2 (malate dehydrogenase 2): developmental and epileptic encephalopathy, 51 (OMIM:617339)
- MEF2C (myocyte enhancer factor 2C): neurodevelopmental disorder with hypotonia, stereotypic hand movements, and impaired language (OMIM:613443, occasional)
- MSL2 (MSL complex subunit 2): Karayol-Borroto-Haghshenas neurodevelopmental syndrome (OMIM:620985, 1/1)
- NAPB (NSF attachment protein beta): developmental and epileptic encephalopathy 107 (OMIM:620033, 1/1)
- NECAP1 (NECAP endocytosis associated 1): developmental and epileptic encephalopathy, 21 (OMIM:615833, 4/4)
- NEUROD2 (neuronal differentiation 2): developmental and epileptic encephalopathy, 72 (OMIM:618374); Early infantile developmental and epileptic encephalopathy (ORPHA:1934, very frequent)
- NEXMIF (neurite extension and migration factor): Epilepsy with myoclonic-atonic seizures (ORPHA:1942, very rare)
- NRXN1 (neurexin 1): Pitt-Hopkins-like syndrome 2 (OMIM:614325, frequent)
- NSF (N-ethylmaleimide sensitive factor, vesicle fusing ATPase): developmental and epileptic encephalopathy 96 (OMIM:619340, 2/2)
- NTRK2 (neurotrophic receptor tyrosine kinase 2): developmental and epileptic encephalopathy, 58 (OMIM:617830)
- NUS1 (NUS1 dehydrodolichyl diphosphate synthase subunit): intellectual developmental disorder, autosomal dominant 55, with seizures (OMIM:617831, 3/3)
- PACS2 (phosphofurin acidic cluster sorting protein 2): developmental and epileptic encephalopathy, 66 (OMIM:618067)
- PAFAH1B1 (platelet activating factor acetylhydrolase 1b regulatory subunit 1): Lissencephaly due to LIS1 mutation (ORPHA:95232, frequent)
- PARS2 (prolyl-tRNA synthetase 2, mitochondrial): developmental and epileptic encephalopathy, 75 (OMIM:618437)
- PHACTR1 (phosphatase and actin regulator 1): developmental and epileptic encephalopathy, 70 (OMIM:618298)
- PIGA (phosphatidylinositol glycan anchor biosynthesis class A): multiple congenital anomalies-hypotonia-seizures syndrome 2 (OMIM:300868, 11/11)
- PIGP (phosphatidylinositol glycan anchor biosynthesis class P): developmental and epileptic encephalopathy, 55 (OMIM:617599); Early infantile developmental and epileptic encephalopathy (ORPHA:1934, very frequent)
- PIGQ (phosphatidylinositol glycan anchor biosynthesis class Q): Early infantile developmental and epileptic encephalopathy (ORPHA:1934, very frequent)
- PLCB1 (phospholipase C beta 1): developmental and epileptic encephalopathy, 12 (OMIM:613722, 1/1)
- PMPCB (peptidase, mitochondrial processing subunit beta): multiple mitochondrial dysfunctions syndrome 6 (OMIM:617954, 2/5)
- PNKP (polynucleotide kinase 3'-phosphatase): Early infantile developmental and epileptic encephalopathy (ORPHA:1934, very frequent)
- PNPO (pyridoxamine 5'-phosphate oxidase): Pyridoxamine-5-phosphate deficiency-developmental and epileptic encephalopathy (ORPHA:79096, very frequent)
- POLR1A (RNA polymerase I subunit A): acrofacial dysostosis Cincinnati type (OMIM:616462, 1/1)
- PPP3CA (protein phosphatase 3 catalytic subunit alpha): developmental and epileptic encephalopathy 91 (OMIM:617711, 4/6)
- RHOBTB2 (Rho related BTB domain containing 2): Early infantile developmental and epileptic encephalopathy (ORPHA:1934, very frequent)
- RNF13 (ring finger protein 13): developmental and epileptic encephalopathy, 73 (OMIM:618379); RNF13-related severe early-onset epileptic encephalopathy (ORPHA:544503, frequent)
- RNU2-2 (RNA, U2 small nuclear 2): developmental and epileptic encephalopathy 119 (OMIM:621304, 2/2)
- ROGDI (rogdi atypical leucine zipper): amelocerebrohypohidrotic syndrome (OMIM:226750)
- SCN1A (sodium voltage-gated channel alpha subunit 1): developmental and epileptic encephalopathy, 6A (OMIM:607208); Epilepsy with myoclonic-atonic seizures (ORPHA:1942, very rare)
- SCN1B (sodium voltage-gated channel beta subunit 1): developmental and epileptic encephalopathy, 52 (OMIM:617350); Early infantile developmental and epileptic encephalopathy (ORPHA:1934, very frequent)
- SCN2A (sodium voltage-gated channel alpha subunit 2): developmental and epileptic encephalopathy, 11 (OMIM:613721, 1/1); Early infantile developmental and epileptic encephalopathy (ORPHA:1934, very frequent)
- SCN3A (sodium voltage-gated channel alpha subunit 3): developmental and epileptic encephalopathy, 62 (OMIM:617938)
- SCN8A (sodium voltage-gated channel alpha subunit 8): developmental and epileptic encephalopathy, 13 (OMIM:614558)
- SIK1 (salt inducible kinase 1): developmental and epileptic encephalopathy, 30 (OMIM:616341); Early infantile developmental and epileptic encephalopathy (ORPHA:1934, very frequent)
- SLC13A5 (solute carrier family 13 member 5): developmental and epileptic encephalopathy, 25 (OMIM:615905, 8/8)
- SLC1A2 (solute carrier family 1 member 2): developmental and epileptic encephalopathy, 41 (OMIM:617105, 3/3)
- SLC25A12 (solute carrier family 25 member 12): developmental and epileptic encephalopathy, 39 (OMIM:612949, 2/3)
- SLC25A22 (solute carrier family 25 member 22): developmental and epileptic encephalopathy, 3 (OMIM:609304, 4/4); Early infantile developmental and epileptic encephalopathy (ORPHA:1934, very frequent)
- SLC2A1 (solute carrier family 2 member 1): Epilepsy with myoclonic-atonic seizures (ORPHA:1942, very rare)
- SLC32A1 (solute carrier family 32 member 1): Early infantile developmental and epileptic encephalopathy (ORPHA:1934, very frequent)
- SLC35A2 (solute carrier family 35 member A2): SLC35A2-congenital disorder of glycosylation (OMIM:300896, 3/3)
- SLC38A3 (solute carrier family 38 member 3): developmental and epileptic encephalopathy 102 (OMIM:619881, 5/10)
- SLC6A1 (solute carrier family 6 member 1): Epilepsy with myoclonic-atonic seizures (ORPHA:1942, very rare)
- SLC9A6 (solute carrier family 9 member A6): Christianson syndrome (ORPHA:85278, occasional)
- SPTAN1 (spectrin alpha, non-erythrocytic 1): developmental and epileptic encephalopathy, 5 (OMIM:613477)
- ST3GAL3 (ST3 beta-galactoside alpha-2,3-sialyltransferase 3): developmental and epileptic encephalopathy, 15 (OMIM:615006, 4/4)
- STAG1 (STAG1 cohesin complex component): STAG1-related intellectual disability-facial dysmorphism-gastroesophageal reflux syndrome (ORPHA:502434, occasional)
- STXBP1 (syntaxin binding protein 1): developmental and epileptic encephalopathy, 4 (OMIM:612164); STXBP1-related developmental and epileptic encephalopathy (ORPHA:599373, occasional)
- SYNGAP1 (synaptic Ras GTPase activating protein 1): intellectual developmental disorder, autosomal dominant 5 (OMIM:612621); Epilepsy with myoclonic-atonic seizures (ORPHA:1942, very rare)
- SYNJ1 (synaptojanin 1): developmental and epileptic encephalopathy, 53 (OMIM:617389, 7/7)
- SZT2 (SZT2 subunit of KICSTOR complex): developmental and epileptic encephalopathy, 18 (OMIM:615476)
- TBC1D24 (TBC1 domain family member 24): Progressive myoclonic epilepsy with dystonia (ORPHA:352596, frequent); developmental and epileptic encephalopathy, 16 (OMIM:615338, 2/2)
- TRA2B (transformer 2 beta homolog): Ramond-Elliott neurodevelopmental syndrome (OMIM:621421, 1/12)
- TRIM8 (tripartite motif containing 8): Early infantile developmental and epileptic encephalopathy (ORPHA:1934, very frequent)
- TRIT1 (tRNA isopentenyltransferase 1): combined oxidative phosphorylation deficiency 35 (OMIM:617873, 1/1)
- TWNK (twinkle mtDNA helicase): mitochondrial DNA depletion syndrome 7 (hepatocerebral type) (OMIM:271245)
- UBA5 (ubiquitin like modifier activating enzyme 5): developmental and epileptic encephalopathy, 44 (OMIM:617132, 9/9)
- UBR5 (ubiquitin protein ligase E3 component n-recognin 5): neurodevelopmental disorder with speech delay and behavioral abnormalities (OMIM:621372, 1/26)
- UGDH (UDP-glucose 6-dehydrogenase): developmental and epileptic encephalopathy, 84 (OMIM:618792, 27/30)
- UNC13A (unc-13 homolog A): neurodevelopmental disorder with hypotonia, epilepsy, and absent speech (OMIM:621455, 1/4)
- WWOX (WW domain containing oxidoreductase): developmental and epileptic encephalopathy, 28 (OMIM:616211, 27/27)
- ZNF668 (zinc finger protein 668): neurodevelopmental disorder with poor growth, large ears, and dysmorphic facies (OMIM:620194, 1/3)
